Compound: WAY-331527
Species: Homo sapiens
Database: Probes & Drugs

Targets (10):
- ALDH1A1 (aldehyde dehydrogenase 1 family member A1): biochemical pActivity 4.65
- LMNA (lamin A/C): biochemical pActivity 4.65
- HSD17B10 (hydroxysteroid 17-beta dehydrogenase 10): biochemical pActivity 4.5
- KDM4E (lysine demethylase 4E): biochemical pActivity 4.5
- POLB (DNA polymerase beta): biochemical pActivity 4.8
- HPGD (15-hydroxyprostaglandin dehydrogenase): biochemical pActivity 4.5
- AMPC: biochemical pActivity 4.4
- LEF: biochemical pActivity 5.0
- ALOX15 (arachidonate 15-lipoxygenase): biochemical pActivity 4.7
- RORC (RAR related orphan receptor C): biochemical pActivity 4.95
